Relations of Homo sapiens ARSB in curated interaction databases, through Pathway Commons

ARSB interacts with AVP (IntAct/BioGRID) [PMID 28514442, 33961781]; BRD2 (BioGRID) [PMID 31753913]; C1orf54 (BioGRID) [PMID 33961781]; CCL3 (BioGRID) [PMID 33961781]; CCL3L1 (BioGRID) [PMID 33961781]; CCL3L3 (BioGRID) [PMID 33961781]; CCP110 (IntAct) [PMID 35709258]; CLGN (BioGRID) [PMID 33961781]; CNPY3 (BioGRID) [PMID 36966971]; CST5 (BioGRID) [PMID 33961781]; CST9L (BioGRID) [PMID 33961781]; DEFA1 (IntAct/BioGRID) [PMID 28514442, 33961781]; DEFA1B (IntAct/BioGRID) [PMID 28514442, 33961781]; DEFB109B (BioGRID) [PMID 33961781]; DEFB135 (BioGRID) [PMID 33961781]; EDDM3A (BioGRID) [PMID 33961781]; ELAVL1 (BioGRID) [PMID 19322201]; ERP29 (IntAct/BioGRID) [PMID 28514442, 33961781]; ESR1 (IntAct/BioGRID) [PMID 21182205]; FBXO2 (BioGRID) [PMID 33961781]; FBXO45 (BioGRID) [PMID 33961781]; GGH (BioGRID) [PMID 33961781]; IGF2R (BioGRID) [PMID 33961781]; INSL5 (IntAct/BioGRID) [PMID 28514442, 33961781]; LCN6 (BioGRID) [PMID 33961781].
ARSB interacts with LLCFC1 (BioGRID) [PMID 33961781]; LYPD2 (BioGRID) [PMID 33961781]; MFAP4 (BioGRID) [PMID 33961781]; MYC (IntAct) [PMID 21150319]; NAAA (IntAct/BioGRID) [PMID 26186194, 28514442, 33961781]; PDGFRA (BioGRID) [PMID 33961781]; PLAUR (IntAct/BioGRID) [PMID 26186194, 28514442, 33961781]; POC5 (IntAct) [PMID 35709258]; PTPRK (IntAct/BioGRID) [PMID 26186194, 28514442, 33961781]; RLN1 (BioGRID) [PMID 33961781]; SCGB2A2 (BioGRID) [PMID 33961781]; SIAE (IntAct/BioGRID) [PMID 26186194, 28514442]; SLURP1 (BioGRID) [PMID 33961781]; STK3 (IntAct/BioGRID) [PMID 32707033]; SUSD4 (IntAct/BioGRID) [PMID 26186194, 28514442, 33961781]; VIRMA (BioGRID) [PMID 29507755]; ZRANB1 (BioGRID) [PMID 35944360].